Organism: Homo sapiens
Source: Harmonizome dataset Sanger Dependency Map Cancer Cell Line Proteomics
Set type: cell line
Association: gene-cell line associations by differential expression of genes across cell lines
Measurement: protein expression by mass spectrometry

Higher abundance (98):
- ABHD6 (abhydrolase domain containing 6, acylglycerol lipase)
- ACY1 (aminoacylase 1)
- AIP (AHR interacting HSP90 co-chaperone)
- ALKBH5 (alkB homolog 5, RNA demethylase)
- ANAPC16 (anaphase promoting complex subunit 16)
- AP3M1 (adaptor related protein complex 3 subunit mu 1)
- ARB2A (ARB2 cotranscriptional regulator A)
- ARFGAP1 (ARF GTPase activating protein 1)
- BANF1 (barrier to autointegration nuclear assembly factor 1)
- BCAS3 (BCAS3 microtubule associated cell migration factor)
- C1QBP (complement C1q binding protein)
- CCDC73 (coiled-coil domain containing 73)
- CCS (copper chaperone for superoxide dismutase)
- CDK5 (cyclin dependent kinase 5)
- CLPX (caseinolytic mitochondrial matrix peptidase chaperone subunit X)
- CRABP2 (cellular retinoic acid binding protein 2)
- CSE1L (chromosome segregation 1 like)
- CTTNBP2NL (CTTNBP2 N-terminal like)
- DDT (D-dopachrome tautomerase)
- DDX18 (DEAD-box helicase 18)
- DIDO1 (death inducer-obliterator 1)
- DPP3 (dipeptidyl peptidase 3)
- DPYD (dihydropyrimidine dehydrogenase)
- DTX4 (deltex E3 ubiquitin ligase 4)
- EIF5A (eukaryotic translation initiation factor 5A)
- FTSJ3 (FtsJ RNA 2'-O-methyltransferase 3)
- GAL (galanin and GMAP prepropeptide)
- GEMIN4 (gem nuclear organelle associated protein 4)
- GFPT1 (glutamine--fructose-6-phosphate transaminase 1)
- GFPT2 (glutamine--fructose-6-phosphate transaminase 2)
- GGPS1 (geranylgeranyl diphosphate synthase 1)
- GLTP (glycolipid transfer protein)
- GOSR2 (golgi SNAP receptor complex member 2)
- GPATCH8 (G-patch domain containing 8)
- GTPBP4 (GTP binding protein 4)
- HELLS (helicase, lymphoid specific)
- HPYR1 (Helicobacter pylori responsive 1)
- HSPA4 (heat shock protein family A (Hsp70) member 4)
- HSPA6 (heat shock protein family A (Hsp70) member 6)
- HSPBP1 (HSPA (Hsp70) binding protein 1)
- IDI1 (isopentenyl-diphosphate delta isomerase 1)
- IMPDH2 (inosine monophosphate dehydrogenase 2)
- IWS1 (interacts with SUPT6H, CTD assembly factor 1)
- KIF5B (kinesin family member 5B)
- LARP4B (La ribonucleoprotein 4B)
- LAS1L (LAS1 like ribosome biogenesis factor)
- LIMS1 (LIM zinc finger domain containing 1)
- LLGL1 (LLGL scribble cell polarity complex component 1)
- LOC100129924
- LOC101928236 (uncharacterized LOC101928236)
- LTA4H (leukotriene A4 hydrolase)
- MAP2K1 (mitogen-activated protein kinase kinase 1)
- MEAF6 (MYST/Esa1 associated factor 6)
- MEMO1 (mediator of cell motility 1)
- MRGBP (MRG domain binding protein)
- MYDGF (myeloid derived growth factor)
- NMD3 (NMD3 ribosome export adaptor)
- NME2 (NME/NM23 nucleoside diphosphate kinase 2)
- NMRK2 (nicotinamide riboside kinase 2)
- NSUN2 (NOP2/Sun RNA methyltransferase 2)
- NUCLEOLIN (nucleolin multifunctional protein)
- NUDT5 (nudix hydrolase 5)
- NUP214 (nucleoporin 214)
- PAGE5 (PAGE family member 5)
- PDHB (pyruvate dehydrogenase E1 subunit beta)
- PFKP (phosphofructokinase, platelet)
- PFN1 (profilin 1)
- PIR (pirin)
- PITRM1 (pitrilysin metallopeptidase 1)
- PLIN3 (perilipin 3)
- PRPF6 (pre-mRNA processing factor 6)
- PSME4 (proteasome activator subunit 4)
- QPRT (quinolinate phosphoribosyltransferase)
- RAB28P1 (RAB28, member RAS oncogene family pseudogene 1)
- RAE1 (ribonucleic acid export 1)
- RBM34 (RNA binding motif protein 34)
- REXO2 (RNA exonuclease 2)
- RIN1 (Ras and Rab interactor 1)
- RNH1 (ribonuclease/angiogenin inhibitor 1)
- RSU1 (Ras suppressor protein 1)
- RTCA (RNA 3'-terminal phosphate cyclase)
- RUVBL1 (RuvB like AAA ATPase 1)
- SCEL (sciellin)
- SCIN (scinderin)
- SF3B2 (splicing factor 3b subunit 2)
- SMC5 (structural maintenance of chromosomes 5)
- SUPT7L (SPT7 like, STAGA complex subunit gamma)
- THTPA (thiamine triphosphatase)
- TRIP13 (thyroid hormone receptor interactor 13)
- TUBA1C (tubulin alpha 1c)
- TUBB6 (tubulin beta 6 class V)
- TUFM (Tu translation elongation factor, mitochondrial)
- TWF2 (twinfilin actin binding protein 2)
- TXNDC17 (thioredoxin domain containing 17)
- WBP2 (WW domain binding protein 2)
- WDR18 (WD repeat domain 18)
- XPO5 (exportin 5)
- XPR1 (xenotropic and polytropic retrovirus receptor 1)

Lower abundance (97):
RHOT1, CILP, ZNF692, MTERF3, GUSB, TYK2, RNF181, PTPRA, CENPH, NR4A2, GATC, VDAC3, CDS2, NTHL1, CRYZL1, ETFB, PDE12, PLAUR, ECI1, DDX17, ABLIM3, KIF11, EBAG9, SYPL1, L2HGDH,
IQGAP3, ENTPD1, COX19, MAPRE2, MRPL39, NCDN, CPSF4, SCOC, PMF1, YTHDC1, GNAI1, TMOD3, ZNF800, CTDSPL2, MIS18A, SPRYD7, RBM10, HOXA10, MAN2A1, ATRN, ARL8A, CYP51A1, TAMM41, MRPL15, SUDS3,
PCNT, ADD2, ETFA, LEO1, GADD45GIP1, LOC105369582, COMTD1, RIOK2, THRAP3, RPS10P5, SURF4, AGK, UTP14A, COASY, PATL1, GNAQ, ASB2, LOC105373349, IL27RA, TSC22D4, OPLAH, COQ6, MRPL14, SREK1, CFAP20,
MRPS18A, LMTK2, ATP2B4, MTO1, FANCI, RBM15B, GPALPP1, QSOX1, CMIP, DNAJC21, SLC38A1, ZNF280C, AFG2B, CYB5R1, CPSF2, PPWD1, HAUS1, CHTF18, LYRM2, STX17, ANO10, PGRMC2

Gene list: KMH-2
cell line derived from Thyroid Gland Carcinoma Tumour (Cell Model Passports, SIDM00619)
Link: https://cellmodelpassports.sanger.ac.uk/passports/SIDM00619
